Synaptic term: postsynaptic ER
Species: Homo sapiens
Database: SynGO
GO term: SYNGO:postsyn_er

Annotated genes (1):
- EIF2B2 (eukaryotic translation initiation factor 2B subunit beta): PMID 9870948 (intacttissue, em, antibody)
